Gene list: KMS-12-BM
Species: Homo sapiens
Database: Harmonizome dataset Sanger Dependency Map Cancer Cell Line Proteomics
Description: cell line derived from Plasma Cell Myeloma Tumour (Cell Model Passports, SIDM01020)
Link: https://cellmodelpassports.sanger.ac.uk/passports/SIDM01020
Set type: cell line
Association: gene-cell line associations by differential expression of genes across cell lines
Measurement: protein expression by mass spectrometry

Higher abundance (97):
- ABCF2 (ATP binding cassette subfamily F member 2)
- ACSS1 (acyl-CoA synthetase short chain family member 1)
- AGRN (agrin)
- AGTPBP1 (ATP/GTP binding carboxypeptidase 1)
- AHDC1 (AT-hook DNA binding motif containing 1)
- AHSA1 (activator of HSP90 ATPase activity 1)
- AIP (AHR interacting HSP90 co-chaperone)
- ANXA11 (annexin A11)
- AP4S1 (adaptor related protein complex 4 subunit sigma 1)
- ASF1A (anti-silencing function 1A histone chaperone)
- AVEN (apoptosis and caspase activation inhibitor)
- BUD31 (BUD31 spliceosome associated protein)
- C9orf50 (chromosome 9 open reading frame 50)
- CCM2 (CCM2 scaffold protein)
- CDCA5 (cell division cycle associated 5)
- CNDP2 (carnosine dipeptidase 2)
- COASY (Coenzyme A synthase)
- CORO7 (coronin 7)
- CRIP1 (cysteine rich protein 1)
- CSK (C-terminal Src kinase)
- CTAG2 (cancer/testis antigen 2)
- CTSG (cathepsin G)
- DCPS (decapping enzyme, scavenger)
- DDT (D-dopachrome tautomerase)
- DFFA (DNA fragmentation factor subunit alpha)
- DNPH1 (2'-deoxynucleoside 5'-phosphate N-hydrolase 1)
- ENGASE (endo-beta-N-acetylglucosaminidase)
- ESRP1 (epithelial splicing regulatory protein 1)
- FERMT1 (FERM domain containing kindlin 1)
- GM2A (ganglioside GM2 activator)
- GTF2H1 (general transcription factor IIH subunit 1)
- HDDC3 (HD domain containing 3)
- HDIP1 (HDAC and MIER1 interacting protein 1)
- HGH1 (HGH1 cochaperone)
- HMGN4 (high mobility group nucleosomal binding domain 4)
- HSF1 (heat shock transcription factor 1)
- HSP90AA4P (heat shock protein 90 alpha family class A member 4, pseudogene)
- HSP90B1 (heat shock protein 90 beta family member 1)
- ICAM2 (intercellular adhesion molecule 2)
- IGHD (immunoglobulin heavy constant delta)
- IGHV3OR16-12 (immunoglobulin heavy variable 3/OR16-12 (non-functional))
- IRF2BP1 (interferon regulatory factor 2 binding protein 1)
- KCNH1 (potassium voltage-gated channel subfamily H member 1)
- KIAA1143 (KIAA1143)
- KRT2 (keratin 2)
- KRT77 (keratin 77)
- LIMD1 (LIM domain containing 1)
- LSM2 (LSM2 homolog, U6 small nuclear RNA and mRNA degradation associated)
- LUC7L2 (LUC7 like 2, pre-mRNA splicing factor)
- MEA1 (male-enhanced antigen 1)
- MFGE8 (milk fat globule EGF and factor V/VIII domain containing)
- MPG (N-methylpurine DNA glycosylase)
- NDUFAF3 (NADH:ubiquinone oxidoreductase complex assembly factor 3)
- NFKB1 (nuclear factor kappa B subunit 1)
- NUDCD3 (NudC domain containing 3)
- NUDT16 (nudix hydrolase 16)
- NUDT8 (nudix hydrolase 8)
- P3H2 (prolyl 3-hydroxylase 2)
- PALLD (palladin, cytoskeletal associated protein)
- PDCD4 (programmed cell death 4)
- PI4KA (phosphatidylinositol 4-kinase alpha)
- PLCH1 (phospholipase C eta 1)
- PLD2 (phospholipase D2)
- PM20D2 (peptidase M20 domain containing 2)
- POLD2 (DNA polymerase delta 2, accessory subunit)
- POLD3 (DNA polymerase delta 3, accessory subunit)
- POLR2H (RNA polymerase II, I and III subunit H)
- POP4 (POP4 ribonuclease P/MRP subunit)
- PRKD2 (protein kinase D2)
- PTPRN2 (protein tyrosine phosphatase receptor type N2)
- PUS7 (pseudouridine synthase 7)
- QTRT1 (queuine tRNA-ribosyltransferase catalytic subunit 1)
- RANBP6 (RAN binding protein 6)
- RELA (RELA proto-oncogene, NF-kB subunit)
- REPS1 (RALBP1 associated Eps domain containing 1)
- RPS6KB1 (ribosomal protein S6 kinase B1)
- RPUSD2 (RNA pseudouridine synthase domain containing 2)
- SH2B2 (SH2B adaptor protein 2)
- SH3GLB2 (SH3 domain containing GRB2 like, endophilin B2)
- SMCHD1 (structural maintenance of chromosomes flexible hinge domain containing 1)
- SOD1 (superoxide dismutase 1)
- SRRM2 (serine/arginine repetitive matrix 2)
- SRRT (serrate, RNA effector molecule)
- STK4 (serine/threonine kinase 4)
- THYN1 (thymocyte nuclear protein 1)
- TOR3A (torsin family 3 member A)
- TPP2 (tripeptidyl peptidase 2)
- TRIM27 (tripartite motif containing 27)
- TUT1 (terminal uridylyl transferase 1, U6 snRNA-specific)
- TXNDC5 (thioredoxin domain containing 5)
- UBA5 (ubiquitin like modifier activating enzyme 5)
- UBP1 (upstream binding protein 1)
- UBR5 (ubiquitin protein ligase E3 component n-recognin 5)
- UBTF (upstream binding transcription factor)
- WDR48 (WD repeat domain 48)
- ZNF706 (zinc finger protein 706)
- ZNHIT2 (zinc finger HIT-type containing 2)

Lower abundance (99):
ACSF2 ALB ANKFY1 ANKRD27 AP1S1 ARFGEF1 ASXL2 ATP2B1 BRD3 C5orf22 CAMK2G CAV1 CDC50A CENPH CFL2 CHLSN CHMP3 CLTC COLGALT2 CYB5R3 DDX41 DDX55 DHTKD1 DIP2A DNAJB12
DST DYNC1LI2 EMC6 ERGIC2 ERLIN2 FAF2 FHOD1 FTH1 GCC1 GLDC GNA11 GTPBP4 HRAS HSD17B12 IDH2 IMP4 ITGA3 KGD4 KHNYN LCLAT1 LLPH LPP MALSU1 MAP7 MASTL
MRPL1 MRPL24 MRPL27 MRPL28 MRPL33 MRPL37 MRPL41 MRPL44 MRPL45 MRPL47 MRPL57 MRPL9 MRPS15 MUC20 NEK5 NUP54 OPTN PLCG1 PNPLA8 PTTG1IP RAB18 RAB29 RAB2A RAC1 RCL1
RCN2 RETSAT RFX1 SAR1B SCAMP1 SCLY SHPK SLC30A7 SNX9 SPINT2 STAMBP STARD9 SUMF1 SYNE2 SYNJ2BP TCF4 TIMM17A TUB TXLNA VMA21 WDPCP YIPF5 ZMYM4 ZNF512
